iron import into cell (GO:0033212)
Mus musculus, miEAA, GO Annotations indirect mature

microRNAs (35):
- mmu-miR-466p-5p
- mmu-miR-669f-3p
- mmu-miR-329-3p
- mmu-miR-466q
- mmu-miR-501-3p
- mmu-miR-466o-3p
- mmu-miR-500-3p
- mmu-miR-466e-5p
- mmu-miR-15a-5p
- mmu-miR-362-3p
- mmu-miR-1187
- mmu-miR-466i-3p
- mmu-miR-132-3p
- mmu-miR-582-5p
- mmu-miR-379-5p
- mmu-miR-1967
- mmu-miR-466a-5p
- mmu-miR-466k
- mmu-miR-466i-5p
- mmu-miR-466l-5p
- mmu-miR-804
- mmu-miR-466d-5p
- mmu-miR-1264-3p
- mmu-miR-466f-3p
- mmu-miR-1193-5p
- mmu-miR-466n-3p
- mmu-miR-665-3p
- mmu-miR-1903
- mmu-miR-3472
- mmu-miR-1839-5p
- mmu-miR-709
- mmu-miR-466m-3p
- mmu-miR-467f
- mmu-miR-298-5p
- mmu-miR-212-3p
